Disease: age related macular degeneration 2
Species: Homo sapiens
Database: Rat Genome Database disease ontology annotations
Description: An age related macular degeneration conferred by variation in the ABCA4 gene on chromosome 1p22.
Identifier: DOID:0110015
Synonyms: age related maculopathy 2; ARMD2
Parent terms: is a age related macular degeneration
Evidence codes: EXP inferred from experiment; IAGP association of genotype and phenotype

Genes annotated directly (2):
- ABCA4 (ATP binding cassette subfamily A member 4): EXP from CTD; IAGP from ClinVar; IAGP from OMIM; 31 more
- MT-TL1 (mitochondrially encoded tRNA leucine 1 (UUA/G)): IAGP from ClinVar PMID:10799437
